# Thiol protease

Organism: Homo sapiens
Source: Human Protein Atlas

Genes (153):
ALG13, ATG4A, ATG4B, ATG4C, ATG4D, ATXN3, ATXN3L, BAP1, BLMH, CAPN1, CAPN10, CAPN11, CAPN12, CAPN13, CAPN14, CAPN15, CAPN2, CAPN3, CAPN5, CAPN7, CAPN8, CAPN9, CASP1, CASP10, CASP14,
CASP2, CASP3, CASP4, CASP5, CASP6, CASP7, CASP8, CASP9, CTSB, CTSC, CTSF, CTSH, CTSK, CTSL, CTSO, CTSS, CTSV, CTSW, CTSZ, CYLD, EIF3F, ESPL1, HINT1, LGMN, MINDY1,
MINDY2, MINDY3, MINDY4, OTUB1, OTUB2, OTUD1, OTUD3, OTUD4, OTUD5, OTUD6A, OTUD6B, OTUD7A, OTUD7B, OTULIN, PGPEP1, PGPEP1L, SENP1, SENP2, SENP3, SENP5, SENP6, SENP7, SENP8, TNFAIP3, UCHL1,
UCHL3, UCHL5, UFSP1, UFSP2, USP1, USP10, USP11, USP12, USP13, USP14, USP15, USP16, USP17L1, USP17L10, USP17L11, USP17L12, USP17L13, USP17L15, USP17L17, USP17L18, USP17L19, USP17L2, USP17L20, USP17L21, USP17L22,
USP17L24, USP17L25, USP17L26, USP17L27, USP17L28, USP17L29, USP17L3, USP17L30, USP17L5, USP18, USP19, USP2, USP20, USP21, USP22, USP24, USP25, USP26, USP27X, USP28, USP29, USP3, USP30, USP31, USP32,
USP33, USP34, USP35, USP36, USP37, USP38, USP4, USP40, USP42, USP43, USP44, USP45, USP46, USP47, USP48, USP49, USP5, USP51, USP54, USP6, USP7, USP8, USP9X, USP9Y, USPL1,
VCPIP1, YOD1, ZRANB1
